# SOX10 (SRY-box transcription factor 10)

Organism: Homo sapiens
Source: ChEA3 tissue library, pancreas
Content: genes co-expressed with the factor in samples of this tissue

Co-expressed genes (300):
LGI4 NGFR CDH19 OSM ANGPTL7 PMP2 SEMA3B MTND4LP30 APOD GAP43 TRAJ36 MDGA1 PLEKHA4 AC255361.1 RP11-807C20.2 ZFP57 CCL19 TRAF1 FOXD3 NOTCH4 NOS3 KANK3 GRIK3 FXYD1 ARHGAP45
TSPAN11 MTMR9LP TRAJ33 EGFL8 HLA-DOA FLT4 DYNC2H1 RP11-690D19.4 TNFSF12-TNFSF13 HLA-DQB1 RAMP3 PLP1 NOD1 SOCS3 RP11-313J2.1 TRBV23-1 OLR1 RP11-120K18.3 ARID5A TSHZ2 AC098826.5 CFAP46 ANKRD36C AC006262.11 ADAMTS10
IGHV3-23 ITGAX SCARF1 PLXDC1 ARHGEF15 ADCY4 PMP22 MTCO1P3 IKBKB IGHM NLRC5 TMC8 CCDC88B ANO7 EXOC3L4 XAF1 TIE1 TYMP LMTK1 SBNO2 ARHGEF1 RGS1 UBA7 LMO7 TNS2
CD74 CHRD CADM3 RP11-514P8.6 CIITA SORCS1 HLA-DRB1 GAS7 ABCB5 OLFML2B RHOJ AL513122.1 FAM156B EXOC3L2 DMPK TNXB DUOX1 GALNT17 TCIRG1 ATG9B TRAJ53 ITGA7 HLA-DMA GLI1 DTX1
FAM193B RALGDS GPM6B P2RX7 ITGB8 ZBTB47 WFDC10B TUBGCP6 BOLA3P1 SNED1 NRXN2 TBX2 RTEL1-TNFRSF6B MAPK8IP3 PLK3 ENTPD1 PAPLN PRIMA1 MAN2C1 ANKRD10 AC007327.6 RP11-558F24.2 RP11-402J7.2 RASAL3 MYO15B
AC093787.1 EML3 MYO9B SFRP4 TBC1D10C POU6F1 TNK2 AC159540.14 WDR13 APOL1 GSDMD HLA-DRB4 ADAM33 SEMA3G MMP23B SPATA12 CYP2C9 SCNN1D SLC11A1 NFKB2 KIAA1755 MINDY2 DENND3 RP11-274B21.3 CAPN3
CIMAP1B SIN3B TNFRSF25 PGGHG CR2 CPLX1 FAM20C LZTR1 CDC42BPA NPIPB3 TTLL3 TMC6 CPT1B APBB3 AKAP9 FES PLCB2 PLEKHM1P1 PER1 PHLDB1 EPS8L1 AC092933.4 RESF1 DOCK6 RP11-155N3.4
CYP3A5 HIC1 KIAA0930 TEPSIN ZFYVE28 PIP5K1C IGHV5-51 ITIH3 MTND2P28 ACAP1 ZSWIM4 CHD3 TCF4 ABTB1 OGFR RP11-34P13.15 PARP10 LIMS2 ARRDC2 SPSB3 TYK2 ABHD17A HLA-F DLL4 VASH1
HDAC10 ATG16L2 SIPA1 MAU2 DNAH1 SPIB TSC2 HEXD GLRA2 RPL32P1 PPP1R12C IGHA1 ABCA7 IGKJ5 WASH7P RAB3IL1 OR2AO1P KANK2 ASPA IFFO1 BCL3 ULK3 RP11-325O24.5 YPEL3 ZMIZ2
POU5F1 EXOC3L1 CXCL13 FHIP2B HLA-DPA1 NPIPB5 MIB2 AGAP3 CHKB AC017035.2 RHOT2 GGA1 ZCCHC24 ELN CHKB-CPT1B ABCA8 PCSK7 COL14A1 ARHGAP4 NRBP2 GOLGA4 CDH5 FBXW4P1 ZNF276 PNPLA2
SULT1C2 PILRB ANO8 SGSM3 FBLN2 RBM6 OAF VWF HDAC6 TAFAZZIN ADAMTS8 ACAP3 PTPN7 TRAJ42 RP11-231C14.4 MAMDC4 ATRX TRPM4 ADGRA2 IL4R FGD5 PACS2 ZNF83 TECPR1 WDR81
SH3PXD2A SPARCL1 TNFRSF14 NCKAP5L TMEM259 CSF2RB HDAC7 ROBO4 PRELP MXRA8 IGHG2 CXXC1 SHFL TAF1C ACVRL1 MAST2 ACKR1 DENND6B CABIN1 SMIM5 TBC1D17 SEPTIN1 C1R WDR45 OTUD5
